Eastern equine encephalitis virus (strain Florida 91-469): curated Gene Ontology annotations
Source: UniProt-GOA
Evidence codes: ISS sequence or structural similarity

symbiont-mediated suppression of host toll-like receptor signaling pathway (biological process, GO:0039722)
- Q4QXJ7 (Structural polyprotein): involved in, ISS

host cell cytoplasm (cellular component, GO:0030430)
- Q4QXJ7: located in, ISS
- Q4QXJ8 (Polyprotein P1234): located in, ISS

host cell cytoplasmic vesicle membrane (cellular component, GO:0044162)
- Q4QXJ8: located in, ISS

host cell nucleus (cellular component, GO:0042025)
- Q4QXJ7: located in, ISS
- Q4QXJ8: located in, ISS

host cell plasma membrane (cellular component, GO:0020002)
- Q4QXJ7: located in, ISS
- Q4QXJ8: located in, ISS

virion membrane (cellular component, GO:0055036)
- Q4QXJ7: located in, ISS

ATP hydrolysis activity (molecular function, GO:0016887)
- Q4QXJ8: enables, ISS

mRNA 5'-triphosphate monophosphatase activity (molecular function, GO:0140818)
- Q4QXJ8: enables, ISS

poly(A) RNA polymerase activity (molecular function, GO:1990817)
- Q4QXJ8: enables, ISS

ribonucleoside triphosphate phosphatase activity (molecular function, GO:0017111)
- Q4QXJ8: enables, ISS
